# aralkylamine N-acetyltransferase activity

Organism: Drosophila melanogaster
Source: Gene Ontology annotations
Aspect: molecular function
Evidence codes: EXP inferred from experiment; IDA direct assay; IEA electronic annotation; ISS sequence or structural similarity

Catalysis of the reaction: a 2-arylethylamine + acetyl-CoA = an N-acetyl-2-arylethylamine + CoA + H+.

Genes annotated directly (8):
- AANATL3 (Arylalkylamine N-acetyltransferase-like 3): enables, IEA; ISS PMID:25406072
- AANATL2 (Arylalkylamine N-acetyltransferase-like 2): enables, IDA PMID:24444601; IDA PMID:26476413; IEA
- speck (speck): enables, EXP PMID:22716280; IDA PMID:25406072; IDA PMID:7498465; IDA PMID:8901578; 2 more
- AANATL5 (Arylalkylamine N-acetyltransferase-like 5): enables, IEA; ISS PMID:25406072
- AANATL7 (Arylalkylamine N-acetyltransferase-like 7): enables, IDA PMID:25850002; IEA; ISS PMID:25406072
- AgmNAT (Agmatine N-acetyltransferase): enables, IDA PMID:29044148; IEA; ISS PMID:25406072
- AANATL4 (Arylalkylamine N-acetyltransferase-like 4): enables, IEA; ISS PMID:25406072
- AANATL6 (Arylalkylamine N-acetyltransferase-like 6): enables, IEA; ISS PMID:25406072

Identifier: GO:0004059
Parent terms: is a N-acetyltransferase activity
